Parthanatos suppressors, FerrDb: gene and evidence
Organism: Homo sapiens

MLKL: MLKL protects HCC cells from undergoing metabolic stress-induced parthanatos [MLKL inhibits Parthanatos; validated; PMID 36650126]
AKT1: AKT inhibition triggers parthanatos and autophagy [AKT1 inhibits Parthanatos; validated; PMID 35715817] Here, we found that Akt1 suppressed parthanatos in dopaminergic neurons through a transcriptional mechanism [AKT1 inhibits Parthanatos; validated; PMID 33443209]
SV2A: SV2A protected hippocampal neurons and mitigated epileptic seizures by inhibiting parthanatos via binding to AIF in PRE [SV2A inhibits Parthanatos; validated; PMID 38801174]
NMT1: Inhibition of N-myristoyltransferase causes parthanatos in (KL/K)MUT lung carcinoma cells [NMT1 inhibits Parthanatos; validated; PMID 38949950]
TIM17A: Taken together, our data indicate that loss of TIM17A in TIM17A-dependent lung cancer cells causes oxidative stress and contributes to the induction of parthanatos [TIM17A inhibits Parthanatos; validated; PMID 38949950]
SNAP29: The use of AAV vector to restore SNAP29 in vivo mitigated the disruption of autophagic flux and parthanatos [SNAP29 inhibits Parthanato; validated; PMID 40340690]
MIR7-1: Interestingly, subretinal injection of miR-7 mimic in rats with RD inhibited the expression of retinal α-syn and down-regulated the parthanatos pathway, thereby protecting retinal structure and function [MIR7-1 inhibits Parthanatos; deduced; PMID 37423550]
MIR7-2: Interestingly, subretinal injection of miR-7 mimic in rats with RD inhibited the expression of retinal α-syn and down-regulated the parthanatos pathway, thereby protecting retinal structure and function [MIR7-2 inhibits Parthanatos; deduced; PMID 37423550]
MIR7-3: Interestingly, subretinal injection of miR-7 mimic in rats with RD inhibited the expression of retinal α-syn and down-regulated the parthanatos pathway, thereby protecting retinal structure and function [MIR7-3 inhibits Parthanatos; deduced; PMID 37423550]
TP53: p53 overexpression induces functional autophagy and inhibits parthanatos [TP53 inhibits Parthanatos; validated; PMID 36958258]
CHD1L: CHD1L ATPase inhibition traps CHD1L at DNA damage sites and induces PARthanatos [CHD1L inhibits Parthanatos; validated; PMID 39201277]
RNF146: RNF146 inhibited parthanatos via regulating p53-MDM2 pathway [RNF146 inhibits Parthanatos; validated; PMID 31472117] Chlorogenic acid increases RNF146 expression and prevents parthanatos [RNF146 inhibits Parthanatos; deduced; PMID 33443209]
AATF: Results indicated that AATF alleviated OGD/R-induced large-scale DNA fragmentation, which suggested that the protective effect of AATF may be attributed to parthanatos inhibition [AATF inhibits Parthanatos; validated; PMID 36058992]
GPX4: Cyclophosphamide-induced GPX4 degradation promotes AIFM1-dependent parthanatos [GPX4 inhibits Parthanatos; validated; PMID 35339754]
ADPRS: ARH3 deficiency leads to excess accumulation of PAR, resulting in PAR-dependent cell death or parthanatos [ADPRS inhibits PAR, PAR inhibits Parthanatos; validated; PMID 36945462]
Iduna: Here we identify Iduna, a novel NMDA receptor-induced survival gene that is neuroprotective against glutamate NMDA receptor mediated excitotoxicity both in vitro and in vivo and against stroke through interfering with PAR polymer induced cell death (parthanatos) [Iduna inhibits PAR, PAR inhibits Parthanatos; validated; PMID 21602803]
